Organism: Rattus norvegicus
Source: miEAA, miRWalk GO mature

microRNAs (4):
rno-miR-1-3p, rno-miR-132-3p, rno-miR-181a-5p, rno-miR-92a-3p

microRNA set: GO0034220 ion transmembrane transport
